Organism: Drosophila melanogaster
Source: Alliance of Genome Resources curated wild-type expression

Genes expressed here (2):
- byn (brachyenteron): (adult stage, in situ reporter) PMID:33213520; (adult stage, in situ reporter) PMID:19699165
- wg (wingless): (adult stage, immunohistochemistry) PMID:19699165

Structure: adult pylorus
Anterior portion of the adult hindgut. It is a constriction from which the Malpighian tubules arise.
Identifier: FBbt:00100784
Synonyms: adult pyloric valve
Parent terms: is a pylorus; part of adult hindgut
